Organism: Homo sapiens
Source: miEAA, GO Annotations indirect mature

microRNAs (15):
- hsa-miR-8485
- hsa-miR-125a-5p
- hsa-miR-125b-5p
- hsa-miR-101-3p
- hsa-miR-195-5p
- hsa-miR-568
- hsa-miR-375-3p
- hsa-miR-335-5p
- hsa-miR-16-5p
- hsa-miR-5692a
- hsa-miR-548as-3p
- hsa-miR-135a-5p
- hsa-miR-216a-5p
- hsa-miR-124-3p
- hsa-miR-204-5p

microRNA set: interleukin-12 receptor complex (GO:0042022)
